Set: oxidopamine CTD 00007130
Species: Homo sapiens
Database: Enrichr library DSigDB
Set type: genes related to a drug: targets, kinase assay hits, perturbation signatures and literature links
Resource: http://tanlab.ucdenver.edu/DSigDB/DSigDBv1.0/

Genes (39):
POLK HMOX1 MMP9 TH HAX1 DNM1L BAX TIMP2 RELA SPG7 GAPDH CYBB NOS1 PTGS2 TNFRSF1B MAPK9 VDR PARK7 AIFM1 NFKBIA PRKN COMT JUN KEAP1 PARP1
SNCA IDH3A HTRA2 CASP9 THRB CASP3 NFE2L2 SIRT1 GDNF NOS2 HSPA8 PDHB RECQL MAPK8
